# GO0048008 platelet derived growth factor receptor signaling pathway

Organism: Rattus norvegicus
Source: miEAA, miRWalk GO mature

microRNAs (3):
rno-miR-132-3p, rno-miR-21-5p, rno-miR-494-3p
